Organism: Mus musculus
Source: Enrichr library COVID-19 Related Gene Sets 2021
Set type: gene sets from coronavirus studies: infection signatures, host interactors and screen hits
Resource: https://maayanlab.cloud/covid19/

Genes (434):
Acmsd, Acot9, Actb, Afm, Ahcyl2, Ahsa1, Akirin2, Aldh8a1, Aldoc, Alg12, Amt, Angpt2, Anks4b, Apbb2, Apela, Apex2, Aqp2, Aqp8, Arfrp1, Arhgap24, Arhgap26, Arhgef10l, Arhgef19, Armc6, Asb9,
Asxl3, Atat1, Atf4, Atp1b3, Atp2a2, Avpr2, B3galnt2, Bag3, Banp, Bckdhb, Bcl7a, Bcl7c, Bend5, Bik, Bmal1, Bod1, Bop1, Bsdc1, Btnl9, Cacybp, Calr, Camk2b, Camsap2, Ccdc137, Ccdc170,
Ccdc6, Ccdc97, Cckar, Ccnl2, Cct3, Cdk2ap2, Cdkn1a, Cfdp1, Cgref1, Chac2, Chordc1, Chtf8, Cideb, Ckb, Cldn10, Clock, Cluh, Cmtm6, Cndp2, Cnot4, Col4a3, Copz1, Coq4, Cox10, Cox20,
Coxfa4, Creld2, Cryab, Csrp2, Ctdnep1, Ctu2, Cyb5a, Cys1, Dclk2, Dctn5, Dcun1d2, Ddc, Ddit3, Depdc1b, Desi2, Dhcr24, Dhrs1, Dhrs7b, Dleu7, Dnaja1, Dnajb1, Dnajb11, Dnajb2, Dnajb4, Dnajc2,
Dnajc22, Dnase1l2, Dpm3, Dpp9, Dusp15, Dynll1, Ebna1bp2, Echdc2, Ecsit, Eif1, Eif1b, Eif4g3, Elavl1, Elavl3, Emg1, Eri3, Erich4, Erlin1, Erp29, Esd, Ethe1, Faah, Fabp7, Fahd1, Fam149a,
Fam162a, Fam184a, Fam193b, Fam220a, Fbxl19, Fbxo46, Fgf1, Fkbp2, Frrs1, Fxyd4, Gatad1, Gatc, Gga3, Ggct, Glmp, Glod5, Glyctk, Cycs, Gmpr, Gnb2, Gnpda1, Gon7, Gpd2, Gpr137, Gpr137b,
Grem2, Haao, Habp4, Hax1, Hexim1, Hhatl, Hmox1, Hmx2, Hnrnpab, Hoxb7, Hoxb9, Hoxc6, Hps5, Hsf1, Hsp90aa1, Hsp90ab1, Hsp90b1, Hspa1a, Hspa1b, Hspa5, Hspa8, Hspbp1, Hsph1, Htr1b, Htra1,
Hus1, Hyou1, Id2, Igf2bp1, Igfbp5, Igfn1, Igsf11, Impa1, Ino80e, Insc, Ints8, Ipo13, Irs1, Itga10, Itgb6, Jag1, Jmjd6, Josd1, Josd2, Kansl1l, Kat8, Kbtbd4, Kctd10, Kdelr2, Khk,
Kif12, Kmt5a, Lamtor5, Larp1b, Ldah, Leo1, Lipg, Lrch4, Lrrc1, Lrrc8a, Manf, Map2k2, Map3k5, Map3k7cl, Mapda, Mbd3, Mcm6, Mcoln3, Mdh2, Med11, Med19, Med28, Met, Mettl3, Mgme1,
Mien1, Mif4gd, Mkks, Mmp15, Mogs, Mrpl21, Mrpl38, Mrpl42, Mrpl44, Mrpl51, Mrps25, Msmo1, Mtmr4, Mvd, Mvk, Myct1, Myl6b, Naa10, Nabp1, Ncbp2, Nccrp1, Ndrg1, Ndufa11, Ndufa13, Ndufa8,
Ndufab1, Ndufaf4, Ndufb7, Ndufs4, Ndufv3, Nedd8, Nefl, Nfil3, Ngdn, Nit2, Nme1, Nob1, Noc2l, Nop16, Nop2, Npas2, Npnt, Nsdhl, Nt5e, Opa3, Osgin1, Ost4, P4ha1, Pabpn1, Palld,
Palm3, Pctp, Pcyt2, Pdia3, Pdia6, Pdrg1, Pdzrn4, Pelo, Pgam1, Phb1, Phf5a, Pi4k2a, Pick1, Pknox1, Plekhg3, Pnp, Pnpla6, Pop5, Ppard, Ppm1h, Prdx5, Psma2, Psmb3, Psmb5, Psmb6,
Psmc2, Psmc4, Psmd11, Psmd3, Psmd7, Pter, Ptms, Pygo2, Rbm14, Rbm38, Rbm8a, Rbsn, Rbx1, Rdh10, Cck, Rit1, Rnf186, Rnf25, Rnf5, Rnft2, Rogdi, Rpl13a, Rpl31, Rpp25l, Rpsa,
Rrp36, Saraf, Selenok, Sema6a, Serpinf2, Serpinh1, Sgta, Siah2, Sigmar1, Sipa1l1, Slc10a2, Slc14a2, Slc15a2, Slc16a1, Slc17a3, Slc25a15, Slc25a48, Slc27a4, Slc29a3, Slc35b1, Slc35e1, Slc35f1, Slc39a2, Slc47a1, Slc5a3,
Slc6a18, Slc9a8, Slirp, Slitrk6, Slx4, Snrpd3, Snrpn, Snx6, Spats2l, Sphk2, Sppl2b, Spsb3, Sqle, Srebf1, Srp14, Srp9, Ssr2, St6galnac3, Stip1, Strip1, Stx16, Sucnr1, Sult1c2, Sumo3, Syvn1,
Taf12, Tbc1d10b, Tcaim, Tcta, Tepsin, Tfec, Timm9, Tkfc, Tmed9, Tmem132a, Tmem14c, Tmem150a, Tmem19, Tmem205, Tmem25, Tmem258, Tmem39b, Tmem64, Tomm22, Tra2a, Trabd2b, Traf4, Trim65, Trim8, Trmt1l,
Trpm1, Trpv4, Tspan14, Tspan5, Tstd2, Ttr, Ttyh2, Tuba1c, Tuba4a, Tubb2a, Tubb4b, Txnl4a, Tyw3, Uba5, Ubb, Ube2f, Ube2g2, Ubfd1, Ubqln1, Upf2, Upk1a, Uqcr10, Uqcrb, Vsig2, Wnt7b,
Wscd2, Ywhag, Zbed3, Zbtb40, Zbtb7b, Zhx3, Zkscan3, Znrf1, Zscan22

Set: Top 500 downregulated genes in mouse kidney with SARS-CoV-2 infection (Day 3) from GEO GSE162113
Study: GSE162113
